# ketotifen

Organism: Homo sapiens
Source: DSigDB
Evidence: PubChem bioassay activity

Targets (2):
- DRD1 (dopamine receptor D1): Potency 1.9953 uM
- CYP2D6 (cytochrome P450 family 2 subfamily D member 6 (gene/pseudogene)): Potency 3.1623 uM; Potency 5.0119 uM; Potency 7.9433 uM
